Organism: Homo sapiens
Source: TransmiR v3, literature

Repressed microRNAs (9):
- hsa-mir-124: PMID 28040710
- hsa-mir-124a: PMID 24068568
- hsa-mir-132: PMID 24728992, 25132384
- hsa-mir-133b: VCaP;C4-2B, ChIP, Luciferase reporter assay; PMID 30006541
- hsa-mir-199a-1: PMID 24391856
- hsa-mir-199a-2: PMID 24391856
- hsa-mir-203: PMID 28040710
- hsa-mir-21: feedback loop; PMID 18362916, 19150961
- hsa-mir-448: RL-14, Luciferase reporter assay; PMID 33108349

Regulated microRNAs, direction not stated (6):
- hsa-mir-129: PMID 24728992
- hsa-mir-137: PMID 25154622
- hsa-mir-139: PMID 24728992
- hsa-mir-212: PMID 24728992
- hsa-mir-330: PMID 24728992
- hsa-mir-9-2: feedback loop; PMID 20624818

Transcription factor: REST (RE1 silencing transcription factor)
